# CATARACT, ANTERIOR POLAR

Organism: Homo sapiens
Source: Enrichr library DisGeNET
Set type: genes associated with a disease
Resource: https://www.disgenet.org

Genes (42):
- ACE (angiotensin I converting enzyme)
- ACKR3 (atypical chemokine receptor 3)
- AR (androgen receptor)
- BDNF (brain derived neurotrophic factor)
- CALCA (calcitonin related polypeptide alpha)
- CASP12 (caspase 12 (gene/pseudogene))
- CD44 (CD44 molecule (IN blood group))
- COL4A3 (collagen type IV alpha 3 chain)
- CRYAA (crystallin alpha A)
- CRYBA2 (crystallin beta A2)
- CRYBB3 (crystallin beta B3)
- CRYGB (crystallin gamma B)
- CXCL8 (C-X-C motif chemokine ligand 8)
- EGFR (epidermal growth factor receptor)
- EPHA6 (EPH receptor A6)
- ERBB3 (erb-b2 receptor tyrosine kinase 3)
- FAAH (fatty acid amide hydrolase)
- FCGR2A (Fc gamma receptor IIa)
- FGF1 (fibroblast growth factor 1)
- FGF2 (fibroblast growth factor 2)
- HSF4 (heat shock transcription factor 4)
- IGHG1 (immunoglobulin heavy constant gamma 1 (G1m marker))
- IL10 (interleukin 10)
- IL1RN (interleukin 1 receptor antagonist)
- IL6 (interleukin 6)
- KLK3 (kallikrein related peptidase 3)
- MBL2 (mannose binding lectin 2)
- MIR184 (microRNA 184)
- MIR222 (microRNA 222)
- MMP9 (matrix metallopeptidase 9)
- NDRG1 (N-myc downstream regulated 1)
- SERPINE1 (serpin family E member 1)
- SFTPA1 (surfactant protein A1)
- SFTPA2 (surfactant protein A2)
- SFTPB (surfactant protein B)
- SFTPD (surfactant protein D)
- SLC9A6 (solute carrier family 9 member A6)
- SPATS2L (spermatogenesis associated serine rich 2 like)
- TGM2 (transglutaminase 2)
- TIMP1 (TIMP metallopeptidase inhibitor 1)
- TNF (tumor necrosis factor)
- TNFRSF1B (TNF receptor superfamily member 1B)
